# MP:0001488 increased startle reflex

Organism: Mus musculus
Source: Enrichr library MGI Mammalian Phenotype 2017
Set type: genes associated with a phenotype

Genes (83):
- Prep (prolyl endopeptidase)
- Atf7 (activating transcription factor 7)
- Grik5 (glutamate receptor, ionotropic, kainate 5 (gamma 2))
- Fam161a (family with sequence similarity 161, member A)
- Abca2 (ATP-binding cassette, sub-family A member 2)
- Fbxo41 (F-box protein 41)
- Grin2d (glutamate receptor, ionotropic, NMDA2D (epsilon 4))
- Gng7 (guanine nucleotide binding protein (G protein), gamma 7)
- Dnaja1 (DnaJ heat shock protein family (Hsp40) member A1)
- Rln3 (relaxin 3)
- Zfp119a (zinc finger protein 119a)
- Sh3bp2 (SH3-domain binding protein 2)
- Glra1 (glycine receptor, alpha 1 subunit)
- Drd1 (dopamine receptor D1)
- Slc17a7 (solute carrier family 17 (sodium-dependent inorganic phosphate cotransporter), member 7)
- Nxn (nucleoredoxin)
- Cox7a1 (cytochrome c oxidase subunit 7A1)
- Ptger1 (prostaglandin E receptor 1 (subtype EP1))
- Gabra3 (gamma-aminobutyric acid type A receptor subunit alpha 3)
- Psen1 (presenilin 1)
- Nxph3 (neurexophilin 3)
- Zic2 (zinc finger protein of the cerebellum 2)
- Kcna1 (potassium voltage-gated channel, shaker-related subfamily, member 1)
- Fmr1 (fragile X messenger ribonucleoprotein 1)
- Shank3 (SH3 and multiple ankyrin repeat domains 3)
- Nol8 (nucleolar protein 8)
- Fgf9 (fibroblast growth factor 9)
- Ppargc1a (peroxisome proliferative activated receptor, gamma, coactivator 1 alpha)
- Slc6a1 (solute carrier family 6 (neurotransmitter transporter, GABA), member 1)
- Gabra1 (gamma-aminobutyric acid type A receptor subunit alpha 1)
- Ube2o (ubiquitin-conjugating enzyme E2O)
- Zscan10 (zinc finger and SCAN domain containing 10)
- Grin2b (glutamate receptor, ionotropic, NMDA2B (epsilon 2))
- Rilpl1 (Rab interacting lysosomal protein-like 1)
- Acbd3 (acyl-Coenzyme A binding domain containing 3)
- Ajap1 (adherens junction associated protein 1)
- Cpe (carboxypeptidase E)
- Adra2c (adrenergic receptor, alpha 2c)
- Lonp1 (lon peptidase 1, mitochondrial)
- Rest (RE1-silencing transcription factor)
- Grin2a (glutamate receptor, ionotropic, NMDA2A (epsilon 1))
- Zbtb24 (zinc finger and BTB domain containing 24)
- Disc1 (disrupted in schizophrenia 1)
- Sarnp (SAP domain containing ribonucleoprotein)
- Comt (catechol-O-methyltransferase)
- Npc1 (NPC intracellular cholesterol transporter 1)
- B4galnt2 (beta-1,4-N-acetyl-galactosaminyl transferase 2)
- Ctnna2 (catenin alpha 2)
- Ehmt1 (euchromatic histone methyltransferase 1)
- Stx1a (syntaxin 1A (brain))
- Oplah (5-oxoprolinase (ATP-hydrolysing))
- Aoc1 (amine oxidase, copper-containing 1)
- Mid1 (midline 1)
- Sgip1 (SH3-domain GRB2-like (endophilin) interacting protein 1)
- B3galt2 (UDP-Gal:betaGlcNAc beta 1,3-galactosyltransferase, polypeptide 2)
- Ap4e1 (adaptor-related protein complex AP-4, epsilon 1)
- Slc8a3 (solute carrier family 8 (sodium/calcium exchanger), member 3)
- Apoe (apolipoprotein E)
- Lama1 (laminin, alpha 1)
- Dach1 (dachshund family transcription factor 1)
- Ssbp2 (single-stranded DNA binding protein 2)
- Rgs18 (regulator of G-protein signaling 18)
- Slc2a3 (solute carrier family 2 (facilitated glucose transporter), member 3)
- Lmtk3 (lemur tyrosine kinase 3)
- Prex2 (phosphatidylinositol-3,4,5-trisphosphate-dependent Rac exchange factor 2)
- Prodh (proline dehydrogenase)
- Bex1 (brain expressed X-linked 1)
- Septin5 (septin 5)
- Fign (fidgetin)
- Etfdh (electron transferring flavoprotein, dehydrogenase)
- Epm2a (epilepsy, progressive myoclonic epilepsy, type 2 gene alpha)
- Glrb (glycine receptor, beta subunit)
- Ryr2 (ryanodine receptor 2, cardiac)
- Nsd3 (nuclear receptor binding SET domain protein 3)
- Bltp1 (bridge-like lipid transfer protein family member 1)
- Gsta4 (glutathione S-transferase, alpha 4)
- Cck (cholecystokinin)
- Srr (serine racemase)
- Jmjd6 (jumonji domain containing 6)
- Cplx2 (complexin 2)
- Laptm4b (lysosomal-associated protein transmembrane 4B)
- Nfatc3 (nuclear factor of activated T cells, cytoplasmic, calcineurin dependent 3)
- Afap1l2 (actin filament associated protein 1-like 2)
